Ric1-Rgp1 guanyl-nucleotide exchange factor complex
Dictyostelium discoideum, Gene Ontology annotations

A protein complex that acts as a nucleotide exchange factor for the GTPase Ypt6p, and is required for fusion of endosome-derived vesicles with the Golgi.

Identifier: GO:0034066
Parent terms: is a guanyl-nucleotide exchange factor complex; part of Golgi apparatus
Aspect: cellular component
Evidence codes: IBA biological aspect of ancestor; IEA electronic annotation

Genes annotated directly (2):
- DDB_G0279477 (hypothetical protein): part of, IEA; IBA
- DG1122 (E set domain-containing protein): part of, IBA
